S462
Homo sapiens, Harmonizome dataset DepMap CRISPR Gene Dependency

Malignant Peripheral Nerve Sheath Tumor cell line (Cancer Dependency Map)

Link: https://depmap.org/portal/cell_line/ACH-002693
Set type: cell line
Association: gene-cell line associations by sensitivity of cell line to gene knockdown
Measurement: relative cell proliferation

Genes (593):
CYB5D2, DCAF5, C17orf107, MINK1, BCL2L14, PAX2, AWAT2, EDN2, TSPYL2, DRC10, NRP1, ACTBL2, SLC23A1, ETV7, KDM4B, FAT4, CCDC61, ROBO3, ZG16B, SFTPB, CTRL, MYLK2, CCSER2, UBE2F, STARD8,
CHD7, SPSB4, EDA, CAPG, CA2, BCL2L2, BIK, PROSER2, TBC1D30, CSF2, OAS2, C3orf62, GSTM4, KRT5, DEF6, ACADS, FLT1, ARAF, DPCD, TLE3, SLC16A2, AWAT1, INPP5K, CD300E, VAMP8,
SCT, ZNF576, FIGLA, ZMYM3, DNMBP, LLGL1, CAPN1, C19orf44, ZNF618, PPIL3, PPIB, WSB2, MS4A12, SNX22, PIGZ, EOLA2, GBX1, ZNF292, OTUD7B, SNAI2, HIP1R, TULP1, SHBG, HPSE, SPNS2,
CZIB, SLC44A4, CELF5, PFKP, MRM1, MACROH2A1, CCDC181, TMC3, SLC13A2, SCUBE1, ZNF232, FCRL3, VAV1, GLIS1, SEMA4F, CREB5, PLBD2, EGR4, RNPEP, MMP19, NES, GPR162, TTBK1, LMTK1, NUP42,
CLPSL1, TACO1, SLC5A8, ARIH2, CA3, ITM2A, PHF7, TFAP2E, SLC24A1, KLF1, SLC51B, PIH1D1, HOXC4, CORO7, LPCAT4, RNF7, CC2D1B, GDPD3, ZYG11A, AMT, DOK4, CIRBP, GRIK2, KCNK17, ASPRV1,
MIEF2, SCD5, TGFA, SPSB3, CDYL, SUGP2, HM13, C12orf56, GABRD, MMP25, ABLIM2, RTL3, KRT79, NOTO, GDF5, BCDIN3D, BAIAP2, KCNJ10, TMEM9, SPINK7, VDR, CELF6, SCAMP4, KRT4, PCDHGB4,
COMMD5, SEZ6, GALK1, MNT, ADAMTS19, ZNF512B, AP1G2, FAM181B, SZT2, SIX4, ABHD15, MAGIX, NEURL1, JUND, GNAT1, DHRS13, ABCC11, SLC27A1, H1-10, KCTD11, COL16A1, RTL5, MTUS2, IQCN, CCR7,
LMAN1L, CLCNKB, JPT2, KCTD1, PSMD9, TMEM87B, KIFC1, MYO5C, TSKS, WIF1, SCML4, RBMXL3, LRRC57, LIPT2, GPR142, MTMR4, MFAP4, JCAD, MTRFR, IRF2BP1, TRABD2A, RFLNA, MARCHF6, SCARB1, MZB1,
C2orf68, SSBP4, PKP2, RABAC1, TP53I13, TMEM214, FAM53C, NSD2, LSR, VSIG8, NOTUM, DNASE1, GANC, CYB561, DDX4, GLI1, PRKAR2B, ATP1A3, DEFB132, MKS1, JAKMIP3, APOLD1, ZBED3, DGAT2L6, TMEM147,
MIGA2, LGALS7, COMP, RIT1, LRP8, NAA80, LMBR1L, CTIF, CRAT, ATP6V1B1, BORCS5, ANKRD17, SLC4A1AP, RNH1, FANK1, MEAK7, THBS1, HCRTR2, CLXN, RXYLT1, ZNF510, LRRC3, TOR1A, CLSTN2, IFT38,
ELMOD3, TBX18, CYRIB, XPA, IGFLR1, POLDIP3, MAP6D1, RNF180, CFAP251, VTN, UBFD1, TEPSIN, ADCY9, TEX261, FNDC7, BACH2, TRAF1, MAPRE1, SRD5A3, ZNF281, TAF9B, SOCS3, KLC3, WDR54, SOS1,
CLIP1, GDF1, ZNF662, RABEPK, TENM3, CITED1, CDX4, AGAP2, SDCBP2, MRAS, AASDH, SLC9A7, HSD11B2, DIPK1A, LYPD1, HK2, ORAI3, TUBG2, LAG3, CDC14B, DENND2D, HACD1, COPS7A, OVCA2, GDPD1,
WRAP53, CETP, FGD2, SNAP47, ITGB1, MPP3, INHA, RASGRF2, RBMS3, DPPA5, PGBDF, PDX1, SAC3D1, CSTB, RDH5, CDCA3, INSL5, PHIP, RTP4, PYGL, APEH, TGOLN2, BRWD3, CAMKK2, EREG,
ATP6V0E2, FASTKD4, DAGLA, HPDL, PWWP2B, HLTF, THBS3, LIMD2, SLC16A1, EGR1, FAM163A, TTC9, LONRF2, CATIP, CYB561D1, SLC25A42, RNF185, PLVAP, SYNPO2L, SOST, CCND2, IFI35, CBLN1, UVSSA, SIGLEC15,
UBE2K, TMBIM1, TTLL10, NEXMIF, HECA, FGL2, DNAJA2, SIGLEC9, CSRNP1, P2RX4, MYG1, ENC1, MRM3, DDX43, ICAM3, CAPNS1, OLFM2, TEC, STH, MORN4, RETSAT, ARHGAP12, RHBDD3, HECTD1, USH1G,
LYPD5, SLC30A9, CENPX, SLC1A7, HID1, CPNE1, METTL18, GPR156, ATP13A1, CCNT1, XCL1, TMEM217, ERN2, PPP1R18, SRPK3, BTBD18, INHBE, DPH2, RPUSD3, PCDHGB2, H1-6, THOP1, MINDY1, PRSS22, PKIG,
G2E3, CISD3, LDB1, LRRC45, SLC25A53, HLA-DQB1, TTC22, UPRT, TSSK6, GRAMD2A, SHISA2, HDAC10, MYO15A, CCP110, OR52N1, RIPPLY2, TBC1D12, HCN3, AQP2, CIART, ESCO1, SLCO4A1, DUSP26, SSH2, TBL2,
PTGES2, PLEKHH3, PNPLA1, FCMR, PCLAF, FBXO2, GJA3, CUL9, HYAL2, ARHGAP4, ITGB1BP2, CAMK2G, DDX19A, APOM, IGSF6, COXFA4L2, PCSK9, AMDHD1, TYMP, STAC3, BIN1, SHROOM3, SLC25A28, CLSTN3, BHLHE41,
TUBB3, BBX, RHOJ, MYF5, P2RX1, IL12RB1, ACAD10, BNIP5, UCHL5, SOX15, DERL1, LRRC10, GAN, CORO2B, OS9, ANKRD24, SAAL1, RGS22, GJA8, CISH, FGF2, EPC2, CHRNA7, MEGF11, TUBB6,
ARMC6, ZNF777, TMEM61, HOXC5, PPP1R3B, ARRDC2, SIX5, GDI2, TRAF7, COL9A2, NOTCH4, NKX2-3, DUSP13B, CLU, ATF1, RSAD1, CTXN1, SCAF11, LHFPL5, GRIP1, GALNT11, PYGM, PITRM1, WDR87, SNAI3,
C2, HVCN1, PTAR1, SCUBE3, RPRM, GABRP, TM7SF3, FUZ, LSM1, LMF2, TLE6, CDKL1, SH3TC2, CHP2, NMUR2, RHO, NUTM2G, M1AP, C14orf93, PRAF2, LRRC73, NCF2, CKM, FBXL18, ADAMTSL4,
ICAM4, RAB3B, THAP3, PLEKHG5, MED25, WFDC10B, SIPA1L3, HEXIM2, MLX, ARG2, ZNF653, HSD17B12, HSP90AB1, CXCL9, TMEM161A, MIPEP, GJA5, PLBD1, KXD1, SPMIP9, IP6K1, DENND1C, PERP, RBFOX2, BSND,
ADM2, CCDC170, ADM5, TMEM39B, MEFV, DIAPH3, WRAP73, SEMA6B, CDC42BPG, DENND4B, HOPX, PCNT, MATN1, C19orf38, GJA1, COLGALT1, HAPLN2, DCLK3, ZFYVE9, IDH2, KLHL3, OLFML3, AP1M1, P4HB, CDC42EP5,
FBXW7, OGA, MYO19, UBE2B, KRTCAP2, MARCKS, PCLO, RMDN3, PDE11A, CD2BP2, COG7, R3HDM2, TRIM49D1, CELF4, BSN, BMP8B, STEEP1, YIPF3
